Estrone sulfate
Homo sapiens, Harmonizome dataset HMDB Metabolites of Enzymes

Link: http://www.hmdb.ca/metabolites/HMDB01425
Set type: metabolite
Association: protein-metabolite associations by manual literature curation
Measurement: association by literature curation

Genes (9):
ALB, ARSD, ARSL, SLC22A7, SLCO1B1, SLCO1C1, SLCO4A1, STS, SULT1E1
